Organism: Homo sapiens
Source: miEAA, GO Annotations indirect mature

microRNAs (524):
hsa-let-7a-2-3p, hsa-let-7a-3p, hsa-let-7a-5p, hsa-let-7b-3p, hsa-let-7b-5p, hsa-let-7c-3p, hsa-let-7c-5p, hsa-let-7d-5p, hsa-let-7e-5p, hsa-let-7f-1-3p, hsa-let-7f-2-3p, hsa-let-7g-3p, hsa-miR-100-3p, hsa-miR-100-5p, hsa-miR-103a-3p, hsa-miR-106a-3p, hsa-miR-106a-5p, hsa-miR-106b-3p, hsa-miR-106b-5p, hsa-miR-107, hsa-miR-10a-5p, hsa-miR-10b-3p, hsa-miR-10b-5p, hsa-miR-1180-3p, hsa-miR-1185-1-3p,
hsa-miR-1185-2-3p, hsa-miR-122-5p, hsa-miR-1224-3p, hsa-miR-1226-3p, hsa-miR-1227-3p, hsa-miR-1229-3p, hsa-miR-122b-5p, hsa-miR-124-3p, hsa-miR-1248, hsa-miR-1250-5p, hsa-miR-1256, hsa-miR-1257, hsa-miR-125a-3p, hsa-miR-125a-5p, hsa-miR-125b-5p, hsa-miR-1260a, hsa-miR-1260b, hsa-miR-1266-5p, hsa-miR-1271-5p, hsa-miR-1277-5p, hsa-miR-1278, hsa-miR-128-3p, hsa-miR-1285-3p, hsa-miR-129-5p, hsa-miR-1296-5p,
hsa-miR-1301-3p, hsa-miR-1303, hsa-miR-1307-3p, hsa-miR-130a-3p, hsa-miR-130b-3p, hsa-miR-132-3p, hsa-miR-1324, hsa-miR-139-5p, hsa-miR-140-3p, hsa-miR-142-3p, hsa-miR-142-5p, hsa-miR-143-3p, hsa-miR-145-3p, hsa-miR-148a-3p, hsa-miR-149-5p, hsa-miR-153-3p, hsa-miR-153-5p, hsa-miR-154-5p, hsa-miR-155-5p, hsa-miR-15a-5p, hsa-miR-15b-5p, hsa-miR-16-2-3p, hsa-miR-16-5p, hsa-miR-17-3p, hsa-miR-17-5p,
hsa-miR-181a-5p, hsa-miR-181b-5p, hsa-miR-181d-5p, hsa-miR-182-3p, hsa-miR-182-5p, hsa-miR-1827, hsa-miR-183-5p, hsa-miR-185-5p, hsa-miR-186-5p, hsa-miR-188-3p, hsa-miR-18a-3p, hsa-miR-18a-5p, hsa-miR-190a-3p, hsa-miR-1910-3p, hsa-miR-1915-5p, hsa-miR-193a-3p, hsa-miR-193b-3p, hsa-miR-193b-5p, hsa-miR-195-3p, hsa-miR-195-5p, hsa-miR-196a-3p, hsa-miR-196a-5p, hsa-miR-196b-3p, hsa-miR-196b-5p, hsa-miR-19a-3p,
hsa-miR-19b-3p, hsa-miR-203b-3p, hsa-miR-2052, hsa-miR-208a-3p, hsa-miR-208b-3p, hsa-miR-20a-5p, hsa-miR-20b-5p, hsa-miR-21-5p, hsa-miR-2116-5p, hsa-miR-212-5p, hsa-miR-214-5p, hsa-miR-216a-3p, hsa-miR-216a-5p, hsa-miR-218-5p, hsa-miR-219a-1-3p, hsa-miR-22-3p, hsa-miR-22-5p, hsa-miR-221-3p, hsa-miR-222-3p, hsa-miR-23a-3p, hsa-miR-23b-3p, hsa-miR-24-3p, hsa-miR-25-3p, hsa-miR-25-5p, hsa-miR-2681-5p,
hsa-miR-2682-5p, hsa-miR-26a-5p, hsa-miR-27a-3p, hsa-miR-27a-5p, hsa-miR-27b-3p, hsa-miR-296-3p, hsa-miR-29a-3p, hsa-miR-29b-2-5p, hsa-miR-29b-3p, hsa-miR-300, hsa-miR-301a-3p, hsa-miR-301b-3p, hsa-miR-3064-3p, hsa-miR-3065-3p, hsa-miR-3065-5p, hsa-miR-30a-5p, hsa-miR-30b-5p, hsa-miR-30c-2-3p, hsa-miR-30c-5p, hsa-miR-30d-5p, hsa-miR-30e-3p, hsa-miR-30e-5p, hsa-miR-31-5p, hsa-miR-3119, hsa-miR-3123,
hsa-miR-3125, hsa-miR-3135b, hsa-miR-3152-3p, hsa-miR-3156-3p, hsa-miR-3156-5p, hsa-miR-3159, hsa-miR-3160-3p, hsa-miR-3166, hsa-miR-3167, hsa-miR-3173-3p, hsa-miR-3174, hsa-miR-3176, hsa-miR-3187-3p, hsa-miR-3187-5p, hsa-miR-3190-5p, hsa-miR-3194-3p, hsa-miR-3200-3p, hsa-miR-320a-3p, hsa-miR-320b, hsa-miR-320c, hsa-miR-320d, hsa-miR-324-3p, hsa-miR-324-5p, hsa-miR-328-3p, hsa-miR-329-5p,
hsa-miR-330-3p, hsa-miR-331-3p, hsa-miR-335-3p, hsa-miR-338-5p, hsa-miR-339-5p, hsa-miR-33a-3p, hsa-miR-33a-5p, hsa-miR-340-5p, hsa-miR-342-3p, hsa-miR-34a-5p, hsa-miR-34b-5p, hsa-miR-3609, hsa-miR-361-3p, hsa-miR-361-5p, hsa-miR-3613-3p, hsa-miR-3615, hsa-miR-3616-3p, hsa-miR-3617-5p, hsa-miR-3652, hsa-miR-3660, hsa-miR-3663-5p, hsa-miR-3664-3p, hsa-miR-3665, hsa-miR-3666, hsa-miR-3677-5p,
hsa-miR-3681-3p, hsa-miR-369-3p, hsa-miR-3692-3p, hsa-miR-371b-5p, hsa-miR-373-5p, hsa-miR-374c-5p, hsa-miR-378a-3p, hsa-miR-378a-5p, hsa-miR-378c, hsa-miR-381-3p, hsa-miR-382-3p, hsa-miR-384, hsa-miR-3916, hsa-miR-3919, hsa-miR-3924, hsa-miR-3925-3p, hsa-miR-3927-3p, hsa-miR-3934-5p, hsa-miR-3943, hsa-miR-3973, hsa-miR-409-3p, hsa-miR-409-5p, hsa-miR-412-3p, hsa-miR-421, hsa-miR-422a,
hsa-miR-423-3p, hsa-miR-423-5p, hsa-miR-425-5p, hsa-miR-4252, hsa-miR-4264, hsa-miR-4282, hsa-miR-4286, hsa-miR-4293, hsa-miR-4295, hsa-miR-4301, hsa-miR-4312, hsa-miR-4317, hsa-miR-4318, hsa-miR-4328, hsa-miR-4330, hsa-miR-4421, hsa-miR-4428, hsa-miR-4429, hsa-miR-4430, hsa-miR-4433a-5p, hsa-miR-4433b-5p, hsa-miR-4436b-3p, hsa-miR-4451, hsa-miR-4464, hsa-miR-4468,
hsa-miR-4477a, hsa-miR-4486, hsa-miR-4487, hsa-miR-4490, hsa-miR-4493, hsa-miR-4494, hsa-miR-449c-5p, hsa-miR-4504, hsa-miR-450a-1-3p, hsa-miR-4518, hsa-miR-451b, hsa-miR-452-5p, hsa-miR-4524b-3p, hsa-miR-4526, hsa-miR-4528, hsa-miR-4529-5p, hsa-miR-454-3p, hsa-miR-455-3p, hsa-miR-455-5p, hsa-miR-4632-5p, hsa-miR-4635, hsa-miR-4642, hsa-miR-4646-3p, hsa-miR-4649-3p, hsa-miR-4649-5p,
hsa-miR-4653-3p, hsa-miR-4659a-5p, hsa-miR-4659b-5p, hsa-miR-4666a-3p, hsa-miR-4666a-5p, hsa-miR-4668-3p, hsa-miR-4676-3p, hsa-miR-4676-5p, hsa-miR-4677-3p, hsa-miR-4677-5p, hsa-miR-4679, hsa-miR-4680-5p, hsa-miR-4687-3p, hsa-miR-4693-5p, hsa-miR-4694-5p, hsa-miR-4698, hsa-miR-4701-5p, hsa-miR-4708-5p, hsa-miR-4711-3p, hsa-miR-4722-3p, hsa-miR-4722-5p, hsa-miR-4730, hsa-miR-4736, hsa-miR-4748, hsa-miR-4756-3p,
hsa-miR-4757-5p, hsa-miR-4766-3p, hsa-miR-4768-3p, hsa-miR-4768-5p, hsa-miR-4770, hsa-miR-4771, hsa-miR-4774-5p, hsa-miR-4779, hsa-miR-4789-5p, hsa-miR-4793-3p, hsa-miR-4795-3p, hsa-miR-4797-3p, hsa-miR-4797-5p, hsa-miR-483-3p, hsa-miR-484, hsa-miR-485-3p, hsa-miR-487a-3p, hsa-miR-488-3p, hsa-miR-493-5p, hsa-miR-494-3p, hsa-miR-496, hsa-miR-499a-5p, hsa-miR-5003-3p, hsa-miR-500a-5p, hsa-miR-501-5p,
hsa-miR-5011-5p, hsa-miR-502-3p, hsa-miR-503-5p, hsa-miR-504-3p, hsa-miR-5047, hsa-miR-505-3p, hsa-miR-508-5p, hsa-miR-5087, hsa-miR-5088-3p, hsa-miR-510-3p, hsa-miR-511-5p, hsa-miR-515-5p, hsa-miR-5189-5p, hsa-miR-5197-5p, hsa-miR-519a-3p, hsa-miR-519b-3p, hsa-miR-519c-3p, hsa-miR-519d-3p, hsa-miR-519e-5p, hsa-miR-520a-5p, hsa-miR-520d-5p, hsa-miR-520g-3p, hsa-miR-520h, hsa-miR-524-5p, hsa-miR-525-5p,
hsa-miR-526b-3p, hsa-miR-539-5p, hsa-miR-542-3p, hsa-miR-544a, hsa-miR-548a-3p, hsa-miR-548ae-3p, hsa-miR-548ah-3p, hsa-miR-548ah-5p, hsa-miR-548aj-3p, hsa-miR-548am-3p, hsa-miR-548aq-3p, hsa-miR-548ar-3p, hsa-miR-548at-5p, hsa-miR-548av-3p, hsa-miR-548az-3p, hsa-miR-548c-3p, hsa-miR-548e-3p, hsa-miR-548f-3p, hsa-miR-548g-3p, hsa-miR-548j-3p, hsa-miR-548l, hsa-miR-548m, hsa-miR-548x-3p, hsa-miR-556-3p, hsa-miR-5571-3p,
hsa-miR-558, hsa-miR-5580-3p, hsa-miR-5582-5p, hsa-miR-5590-3p, hsa-miR-5681a, hsa-miR-5691, hsa-miR-5692a, hsa-miR-5693, hsa-miR-5699-3p, hsa-miR-5702, hsa-miR-575, hsa-miR-578, hsa-miR-588, hsa-miR-590-3p, hsa-miR-592, hsa-miR-593-3p, hsa-miR-596, hsa-miR-605-3p, hsa-miR-6081, hsa-miR-6088, hsa-miR-609, hsa-miR-612, hsa-miR-6126, hsa-miR-6131, hsa-miR-615-3p,
hsa-miR-616-5p, hsa-miR-622, hsa-miR-627-5p, hsa-miR-629-3p, hsa-miR-636, hsa-miR-640, hsa-miR-641, hsa-miR-643, hsa-miR-644a, hsa-miR-648, hsa-miR-6502-3p, hsa-miR-6504-3p, hsa-miR-651-3p, hsa-miR-6511a-5p, hsa-miR-6512-3p, hsa-miR-6515-3p, hsa-miR-652-3p, hsa-miR-653-5p, hsa-miR-655-3p, hsa-miR-657, hsa-miR-661, hsa-miR-665, hsa-miR-6716-5p, hsa-miR-6719-3p, hsa-miR-6720-5p,
hsa-miR-6721-5p, hsa-miR-6727-3p, hsa-miR-6729-5p, hsa-miR-6730-3p, hsa-miR-6730-5p, hsa-miR-6732-3p, hsa-miR-6735-5p, hsa-miR-6736-3p, hsa-miR-6740-3p, hsa-miR-6744-3p, hsa-miR-6747-3p, hsa-miR-6754-3p, hsa-miR-6755-3p, hsa-miR-6758-5p, hsa-miR-6763-3p, hsa-miR-6764-3p, hsa-miR-6765-3p, hsa-miR-6778-3p, hsa-miR-6780a-3p, hsa-miR-6787-3p, hsa-miR-6789-3p, hsa-miR-6790-3p, hsa-miR-6800-3p, hsa-miR-6804-5p, hsa-miR-6805-3p,
hsa-miR-6806-5p, hsa-miR-6808-5p, hsa-miR-6813-3p, hsa-miR-6817-3p, hsa-miR-6818-3p, hsa-miR-6821-3p, hsa-miR-6824-3p, hsa-miR-6828-5p, hsa-miR-6830-3p, hsa-miR-6831-5p, hsa-miR-6833-3p, hsa-miR-6837-3p, hsa-miR-6840-3p, hsa-miR-6844, hsa-miR-6845-3p, hsa-miR-6849-3p, hsa-miR-6851-3p, hsa-miR-6856-5p, hsa-miR-6859-5p, hsa-miR-6860, hsa-miR-6873-3p, hsa-miR-6875-3p, hsa-miR-6878-3p, hsa-miR-6879-5p, hsa-miR-6881-3p,
hsa-miR-6882-5p, hsa-miR-6885-3p, hsa-miR-6886-3p, hsa-miR-6888-5p, hsa-miR-6891-5p, hsa-miR-6893-5p, hsa-miR-6895-3p, hsa-miR-7-5p, hsa-miR-7110-3p, hsa-miR-7111-3p, hsa-miR-7156-3p, hsa-miR-7158-3p, hsa-miR-7160-5p, hsa-miR-7161-3p, hsa-miR-744-5p, hsa-miR-760, hsa-miR-764, hsa-miR-766-3p, hsa-miR-769-3p, hsa-miR-7703, hsa-miR-7843-5p, hsa-miR-7974, hsa-miR-7975, hsa-miR-8055, hsa-miR-8060,
hsa-miR-8063, hsa-miR-8068, hsa-miR-8069, hsa-miR-8070, hsa-miR-8081, hsa-miR-874-5p, hsa-miR-876-5p, hsa-miR-877-3p, hsa-miR-877-5p, hsa-miR-892a, hsa-miR-892c-3p, hsa-miR-9-3p, hsa-miR-92a-3p, hsa-miR-92b-3p, hsa-miR-93-5p, hsa-miR-935, hsa-miR-937-5p, hsa-miR-939-3p, hsa-miR-940, hsa-miR-941, hsa-miR-96-5p, hsa-miR-98-3p, hsa-miR-99a-5p, hsa-miR-99b-5p

microRNA set: cytosolic small ribosomal subunit (GO:0022627)
